# Thrombotic Microangiopathies

Organism: Homo sapiens
Source: Enrichr library DisGeNET
Set type: genes associated with a disease
Resource: https://www.disgenet.org

Genes (32):
ADAMTS13 BCL2 C20orf181 C5 CAPG CD46 CD55 CD59 CFH CFHR1 CFI CPB2 DGKE ERVW-1 F3 F5 FGG GPI HLA-DRB1 HP KLF2 KLF4 PDGFC PIGA PIK3CB
PLG SERPINE1 STX2 TLR9 TNNI3 VEGFA VWF
